# short middle phalanx of finger

Organism: Homo sapiens
Source: Harmonizome dataset HPO Gene-Disease Associations
Set type: phenotype
Association: gene-phenotype associations by mapping disease genes to disease phenotypes
Measurement: association by data aggregation

Short (hypoplastic) middle phalanx of finger, affecting one or more fingers. (Human Phenotype Ontology, HP_0005819)

Genes (24):
- BMP4 (bone morphogenetic protein 4)
- COL10A1 (collagen type X alpha 1 chain)
- COL2A1 (collagen type II alpha 1 chain)
- EIF2AK3 (eukaryotic translation initiation factor 2 alpha kinase 3)
- FGFR1 (fibroblast growth factor receptor 1)
- FGFR2 (fibroblast growth factor receptor 2)
- FGFR3 (fibroblast growth factor receptor 3)
- GATA1 (GATA binding protein 1)
- GDF5 (growth differentiation factor 5)
- GJA1 (gap junction protein alpha 1)
- H19 (H19 imprinted maternally expressed transcript)
- HOXA13 (homeobox A13)
- HOXD13 (homeobox D13)
- IHH (Indian hedgehog signaling molecule)
- KMT2A (lysine methyltransferase 2A)
- MIR17HG (miR-17-92a-1 cluster host gene)
- PCNT (pericentrin)
- PHF6 (PHD finger protein 6)
- RBBP8 (RB binding protein 8, endonuclease)
- ROR2 (ROR family WNT receptor 2)
- RUNX2 (RUNX family transcription factor 2)
- SLC26A2 (solute carrier family 26 member 2)
- TRPV4 (transient receptor potential cation channel subfamily V member 4)
- WNT5A (Wnt family member 5A)

Link: http://compbio.charite.de/hpoweb/showterm?id=HP:0005819
